Organism: Homo sapiens
Source: miEAA, NPInter mature

microRNAs (1):
hsa-miR-92a-1-5p

microRNA set: SGK269
